RP11-588K22.2
Homo sapiens, miEAA, NPInter mature

microRNAs (46):
- hsa-miR-103a-2-5p
- hsa-miR-130a-3p
- hsa-miR-130b-3p
- hsa-miR-151a-3p
- hsa-miR-154-3p
- hsa-miR-15b-5p
- hsa-miR-16-1-3p
- hsa-miR-181b-3p
- hsa-miR-185-3p
- hsa-miR-195-3p
- hsa-miR-19b-1-5p
- hsa-miR-299-3p
- hsa-miR-301a-3p
- hsa-miR-301b-3p
- hsa-miR-302a-3p
- hsa-miR-302b-3p
- hsa-miR-302d-3p
- hsa-miR-302e
- hsa-miR-320b
- hsa-miR-320c
- hsa-miR-320d
- hsa-miR-33a-3p
- hsa-miR-33b-3p
- hsa-miR-3666
- hsa-miR-369-3p
- hsa-miR-372-3p
- hsa-miR-373-3p
- hsa-miR-376a-3p
- hsa-miR-376b-3p
- hsa-miR-424-5p
- hsa-miR-4262
- hsa-miR-4295
- hsa-miR-4429
- hsa-miR-4458
- hsa-miR-4500
- hsa-miR-454-3p
- hsa-miR-493-5p
- hsa-miR-497-3p
- hsa-miR-499a-3p
- hsa-miR-503-3p
- hsa-miR-520a-5p
- hsa-miR-520b-3p
- hsa-miR-520c-3p
- hsa-miR-520d-5p
- hsa-miR-520e-3p
- hsa-miR-543
